Organism: Rattus norvegicus
Source: Gene Ontology annotations
Aspect: biological process
Evidence codes: IBA biological aspect of ancestor; IDA direct assay; IEA electronic annotation; IMP mutant phenotype; ISO sequence orthology

Genes annotated directly (13):
- Agtr2 (angiotensin II receptor, type 2): involved in, ISO
- Fkbp1b (FKBP prolyl isomerase 1B): involved in, ISO
- Gjd3 (gap junction protein, delta 3): involved in, IEA; ISO
- Npff (neuropeptide FF-amide peptide precursor): involved in, IDA PMID:8680863
- Pik3r1 (phosphoinositide-3-kinase regulatory subunit 1): involved in, IMP PMID:19015400
- Pln (phospholamban): involved in, IBA; IEA; ISO
- Rnls (renalase, FAD-dependent amine oxidase): involved in, IEA; ISO
- Sptbn4 (spectrin, beta, non-erythrocytic 4): acts upstream of or within, ISO
- Sri (sorcin): involved in, ISO
- Tac1 (tachykinin, precursor 1): involved in, IDA PMID:2471579
- Tnf (tumor necrosis factor): involved in, IMP PMID:7875478
- Trpv1 (transient receptor potential cation channel, subfamily V, member 1): involved in, IMP PMID:27335281
- Uts2 (urotensin 2): involved in, IDA PMID:12217424

Further genes annotated to more specific terms (2):
- Chrm3 (cholinergic receptor, muscarinic 3)
- Adra1a (adrenoceptor alpha 1A)

GO term: negative regulation of heart rate
Any process that stops, prevents or reduces the frequency or rate of heart contraction.
Identifier: GO:0010459
Parent terms: is a regulation of heart rate; is a negative regulation of heart contraction
Child terms with annotated genes: negative regulation of heart rate involved in baroreceptor response to increased systemic arterial blood pressure (1); negative regulation of heart rate by acetylcholine (1)
